microRNA set: AAAAGUG
Species: Mus musculus
Database: miEAA, miRBase Seed family mature

microRNAs (1):
mmu-miR-3473g
